# mitotic cell cycle

Organism: Candidozyma auris
Source: Gene Ontology annotations
Aspect: biological process
Evidence codes: IEA electronic annotation

Progression through the phases of the mitotic cell cycle, the most common eukaryotic cell cycle, which canonically comprises four successive phases called G1, S, G2, and M and includes replication of the genome and the subsequent segregation of chromosomes into daughter cells. In some variant cell cycles nuclear replication or nuclear division may not be followed by cell division, or G1 and G2 phases may be absent.

Genes annotated directly (3):
- B9J08_001009: acts upstream of or within, IEA
- B9J08_001141: acts upstream of or within, IEA
- B9J08_005202: acts upstream of or within, IEA

Further genes annotated to more specific terms (109):
B9J08_000074 B9J08_000076 B9J08_000354 B9J08_000394 B9J08_000404 B9J08_000412 B9J08_000492 B9J08_000561 B9J08_000628 B9J08_000945 B9J08_001018 B9J08_001036 B9J08_001075 B9J08_001105 B9J08_001109 B9J08_001137 B9J08_001222 B9J08_001297 B9J08_001311 B9J08_001340 B9J08_001348 B9J08_001463 B9J08_001474 B9J08_001616 B9J08_001644
B9J08_001647 B9J08_001654 B9J08_001667 B9J08_001675 B9J08_001692 B9J08_001693 B9J08_001868 B9J08_001960 B9J08_002051 B9J08_002064 B9J08_002072 B9J08_002203 B9J08_002223 B9J08_002225 B9J08_002308 B9J08_002322 B9J08_002403 B9J08_002420 B9J08_002432 B9J08_002497 B9J08_002503 B9J08_002521 B9J08_002608 B9J08_002611 B9J08_002675
B9J08_002829 B9J08_002845 B9J08_002876 B9J08_002912 B9J08_003034 B9J08_003155 B9J08_003207 B9J08_003220 B9J08_003245 B9J08_003324 B9J08_003360 B9J08_003368 B9J08_003387 B9J08_003424 B9J08_003467 B9J08_003535 B9J08_003589 B9J08_003761 B9J08_003856 B9J08_003878 B9J08_003880 B9J08_003937 B9J08_004068 B9J08_004086 B9J08_004138
B9J08_004162 B9J08_004166 B9J08_004241 B9J08_004262 B9J08_004339 B9J08_004463 B9J08_004499 B9J08_004578 B9J08_004596 B9J08_004693 B9J08_004910 B9J08_004934 B9J08_004954 B9J08_004970 B9J08_005013 B9J08_005016 B9J08_005042 B9J08_005130 B9J08_005144 B9J08_005213 B9J08_005241 B9J08_005249 B9J08_005259 B9J08_005347 B9J08_005411
B9J08_005412 B9J08_005418 B9J08_005462 B9J08_005515 CJI97_002048 FKS1 MEC1 MEC3 RAD51

Identifier: GO:0000278
Parent terms: is a cell cycle
Child terms with annotated genes: mitotic cell cycle process (110)
